# phosphate ion transmembrane transport

Organism: Schizosaccharomyces pombe
Source: Gene Ontology annotations
Aspect: biological process
Evidence codes: IBA biological aspect of ancestor; ISO sequence orthology

The process in which a phosphate is transported across a membrane.

Genes annotated directly (1):
- SPOM_SPBC1703.13C (inorganic phosphate transporter): involved in, IBA

Genes annotated directly: involved in, ISO (5):
pho84 plt1 pho842 pho841 pho843

Further genes annotated to more specific terms (1):
- spx2 (SPX/EXS domain-containing protein)

Identifier: GO:0035435
Synonyms: phosphate ion membrane transport
Parent terms: is a phosphate ion transport; is a transmembrane transport
Child terms with annotated genes: phosphate ion export across plasma membrane (1); mitochondrial phosphate ion transmembrane transport (1)
